# protein tyrosine/serine/threonine phosphatase activity

Organism: Danio rerio
Source: Gene Ontology annotations
Aspect: molecular function
Evidence codes: IBA biological aspect of ancestor; IEA electronic annotation; ISS sequence or structural similarity

Catalysis of the reactions: protein serine + H2O = protein serine + phosphate; protein threonine phosphate + H2O = protein threonine + phosphate; and protein tyrosine phosphate + H2O = protein tyrosine + phosphate.

Genes annotated directly (1):
- dusp29 (dual specificity phosphatase 29): enables, IEA; ISS; IBA

Genes annotated directly: enables, IEA (69):
- ca16b (carbonic anhydrase XVI b)
- cdc14aa (cell division cycle 14Aa)
- cdc14b (cell division cycle 14B)
- dusp1 (dual specificity phosphatase 1)
- dusp10 (dual specificity phosphatase 10)
- dusp11 (dual specificity phosphatase 11 (RNA/RNP complex 1-interacting))
- dusp13a (dual specificity phosphatase 13a)
- dusp16 (dual specificity phosphatase 16)
- dusp19a (dual specificity phosphatase 19a)
- dusp19b (dual specificity phosphatase 19b)
- dusp28 (dual specificity phosphatase 28)
- dusp5 (dual specificity phosphatase 5)
- dusp7 (dual specificity phosphatase 7)
- dusp8b (dual specificity phosphatase 8b)
- epm2a (EPM2A glucan phosphatase, laforin)
- ptp4a1 (protein tyrosine phosphatase 4A1)
- ptp4a3b (protein tyrosine phosphatase 4A3b)
- ptpdc1b (protein tyrosine phosphatase domain containing 1b)
- ptpn1 (protein tyrosine phosphatase non-receptor type 1)
- ptpn12 (protein tyrosine phosphatase non-receptor type 12)
- ptpn13 (protein tyrosine phosphatase non-receptor type 13)
- ptpn18 (protein tyrosine phosphatase non-receptor type 18)
- ptpn20 (protein tyrosine phosphatase non-receptor type 20)
- ptpn21 (protein tyrosine phosphatase non-receptor type 21)
- ptpn22 (protein tyrosine phosphatase non-receptor type 22)
- ptpn23a (protein tyrosine phosphatase, non-receptor type 23, a)
- ptpn2a (protein tyrosine phosphatase non-receptor type 2a)
- ptpn3 (protein tyrosine phosphatase non-receptor type 3)
- ptpn4a (protein tyrosine phosphatase non-receptor type 4a)
- ptpn4b (protein tyrosine phosphatase non-receptor type 4b)
- ptpn5 (protein tyrosine phosphatase non-receptor type 5)
- ptpn6 (protein tyrosine phosphatase non-receptor type 6)
- ptpn9a (protein tyrosine phosphatase non-receptor type 9a)
- ptpn9b (protein tyrosine phosphatase non-receptor type 9b)
- ptpra (protein tyrosine phosphatase receptor type A)
- ptprb (protein tyrosine phosphatase receptor type b)
- ptprbl (protein tyrosine phosphatase receptor type B, like)
- ptprc (protein tyrosine phosphatase receptor type C)
- ptprda (protein tyrosine phosphatase receptor type Da)
- ptprdb (protein tyrosine phosphatase receptor type Db)
- ptprea (protein tyrosine phosphatase receptor type Ea)
- ptpreb (protein tyrosine phosphatase receptor type Eb)
- ptprfa (protein tyrosine phosphatase receptor type Fa)
- ptprh (protein tyrosine phosphatase receptor type H)
- ptprjb.1 (protein tyrosine phosphatase receptor type Jb, tandem duplicate 1)
- ptprjb.2 (protein tyrosine phosphatase receptor type Jb, tandem duplicate 2)
- ptprk (protein tyrosine phosphatase receptor type K)
- ptprn2 (protein tyrosine phosphatase receptor type N2)
- ptprna (protein tyrosine phosphatase receptor type Na)
- ptprnb (protein tyrosine phosphatase receptor type Nb)
- ptpro (protein tyrosine phosphatase receptor type O)
- ptprq (protein tyrosine phosphatase receptor type Q)
- ptprr (protein tyrosine phosphatase receptor type R)
- ptprsa (protein tyrosine phosphatase receptor type Sa)
- ptprsb (protein tyrosine phosphatase receptor type Sb)
- ptprt (protein tyrosine phosphatase receptor type T)
- ptprua (protein tyrosine phosphatase receptor type Ua)
- ptprz1a (protein tyrosine phosphatase receptor type Z1a)
- ptprz1b (protein tyrosine phosphatase receptor type Z1b)
- si:ch1073-184j22.2 (si:ch1073-184j22.2)
- si:ch1073-391i24.1 (si:ch1073-391i24.1)
- si:ch211-195b15.8 (si:ch211-195b15.8)
- si:ch211-203d1.3 (si:ch211-203d1.3)
- si:dkey-175m17.7 (si:dkey-175m17.7)
- ssh1a (slingshot protein phosphatase 1a)
- ssh1b (slingshot protein phosphatase 1b)
- ssh2a (slingshot protein phosphatase 2a)
- ssh2b (slingshot protein phosphatase 2b)
- zgc:77752 (zgc:77752)

Genes annotated directly: enables, IEA; IBA (4):
- styxl2 (serine/threonine/tyrosine interacting like 2)
- dusp26 (dual specificity phosphatase 26)
- si:ch211-223p8.8 (si:ch211-223p8.8)
- dusp3a (dual specificity phosphatase 3a)

Identifier: GO:0008138
Parent terms: is a phosphoprotein phosphatase activity
Child terms with annotated genes: JUN kinase phosphatase activity (1); MAP kinase tyrosine/serine/threonine phosphatase activity (10)
